# positive regulation of actin filament polymerization

Organism: Dictyostelium discoideum
Source: Gene Ontology annotations
Aspect: biological process
Evidence codes: IDA direct assay; IEA electronic annotation; IEP expression pattern; IGI genetic interaction; IMP mutant phenotype

Any process that activates or increases the frequency, rate or extent of actin polymerization.

Genes annotated directly (18):
- rapA (Ras GTPase): acts upstream of or within, IEP PMID:18039932
- grlL (G-protein-coupled receptor family 3 protein 11): acts upstream of or within, IMP (part of response to lipopolysaccharide) PMID:29799847
- racC (Rho GTPase): acts upstream of or within, IGI with wasA PMID:16968699 | involved in, IDA PMID:16968699
- DDB_G0271812 (hypothetical protein): acts upstream of or within, IMP PMID:37010470
- napA (component of SCAR regulatory complex): acts upstream of or within, IMP PMID:16581519
- rac1B (Rho GTPase): involved in, IDA PMID:16968699
- lst8 (WD40 repeat-containing protein): acts upstream of or within, IMP PMID:16079174
- proC (profilin III): involved in, IDA (has input forF) PMID:24331584; IEA
- wasA (Wiscott-Aldrich syndrome protein): involved in, IDA PMID:15728724
- forG (actin binding protein): acts upstream of or within, IMP PMID:27821733
- gxcM (DH domain-containing protein): acts upstream of or within, IMP PMID:37010470
- forH (actin binding protein): involved in, IDA PMID:15908944
- scrA (hypothetical protein): involved in, IMP PMID:16581519
- gpbA (G protein b): acts upstream of or within, IMP (part of response to lipopolysaccharide) PMID:29799847
- proA (profilin I): involved in, IDA (has input forF) PMID:24331584; IEA
- nhe1 (Na-H exchanger): acts upstream of or within, IMP PMID:15851518
- proB (profilin II): involved in, IDA (has input forF) PMID:24331584; IEA
- rac1A (Rho GTPase): involved in, IDA PMID:16968699

Further genes annotated to more specific terms (1):
DDB_G0268038

Identifier: GO:0030838
Synonyms: positive regulation of actin polymerization; up regulation of actin filament polymerization; up-regulation of actin filament polymerization; upregulation of actin filament polymerization
Parent terms: is a regulation of actin filament polymerization; is a positive regulation of protein polymerization; is a positive regulation of cytoskeleton organization; is a positive regulation of supramolecular fiber organization
Regulates: positively regulates actin filament polymerization
Child terms with annotated genes: negative regulation of barbed-end actin filament capping (1)
